Organism: Homo sapiens
Source: Harmonizome dataset CCLE Cell Line Gene Mutation Profiles
Set type: cell line
Association: gene-cell line associations by mutation of gene in cell line
Measurement: gene mutation by hybrid capture sequencing

Genes (115):
ILK, ACVR1B, ADAM17, CSNK1G3, JAG2, ARHGEF12, ERCC3, NCOA3, ALPK1, SOX2, TENM1, PIK3R4, TYK2, SETDB1, PREX2, CDC42BPA, MYCL, TRIM24, MAP3K14, HERC2, TGS1, RECQL4, TEC, PIK3C2A, ITPR2,
MYH11, HNRNPA2B1, CREB3L2, WNK1, CTNNA2, PPP1R3A, ADGRB1, OMD, PGGT1B, TNNI3K, CYP2B6, CDKL4, STAT5A, DBF4, HSP90B1, ZFP69B, FES, RASGRF1, AURKC, MAML3, CYLD, PDE4DIP, CDK11B, ADAMTS18, PKHD1,
VEGFC, TG, MSH5, GUCY2C, NR1H2, CDC5L, FLNB, TP63, FN1, NLRP3, FANCD2, GH1, NGFR, NPAT, TSSK3, RPS6KA5, CYP27B1, TEK, TTN, NCOA2, ALPK2, AAK1, NEDD8, TGFB2, NUP210,
ZNF608, PAX3, CLK1, NRAS, ZNF423, GRIN2A, ADAM28, APC, MYLK, CEP43, DGKB, NAV3, CHRNA5, BCR, ADAMTS2, AKAP12, GHR, NUP133, DST, PRKG1, FLT1, FLT4, MEN1, TRIB2, MSH3,
CSNK2A1, BMPR1B, GRIA3, DLL4, STKLD1, PTK6, NCAM1, PRKDC, WNK3, GRIN2B, CHL1, OBSCN, FOXP1, ETV1, CLTCL1

Gene list: ONS76
